GO term: CD8-positive, alpha-beta T cell lineage commitment
Species: Canis lupus familiaris
Database: Gene Ontology annotations
Description: The process in which an immature T cell becomes committed to becoming a CD8-positive, alpha-beta T cell.
Identifier: GO:0043375
Synonyms: CD8-positive, alpha-beta T cell fate commitment; CD8-positive, alpha-beta T lymphocyte lineage commitment; CD8-positive, alpha-beta T-cell lineage commitment; CD8-positive, alpha-beta T-lymphocyte lineage commitment
Parent terms: is a alpha-beta T cell lineage commitment; is a CD4-positive or CD8-positive, alpha-beta T cell lineage commitment; part of CD8-positive, alpha-beta T cell differentiation
Aspect: biological process
Evidence codes: IEA electronic annotation

Genes annotated directly (1):
- TOX (thymocyte selection associated high mobility group box): involved in, IEA
